GO term: cilium movement
Species: Xenopus laevis
Database: Gene Ontology annotations
Description: The directed, self-propelled movement of a cilium.
Identifier: GO:0003341
Synonyms: microtubule-based flagellum movement
Parent terms: is a microtubule-based movement
Child terms with annotated genes: epithelial cilium movement involved in extracellular fluid movement (2); cilium movement involved in cell motility (20)
Aspect: biological process
Evidence codes: IEA electronic annotation; IMP mutant phenotype; ISS sequence or structural similarity

Genes annotated directly (5):
- clxn.S (calaxin S homeolog): acts upstream of or within, ISS
- spef1.S (sperm flagellar 1 S homeolog): acts upstream of or within, ISS
- ttc29.L (tetratricopeptide repeat domain 29 L homeolog): acts upstream of or within, ISS
- odad4.L (outer dynein arm docking complex subunit 4 L homeolog): acts upstream of or within, ISS; IEA
- cfap53.L (cilia and flagella associated protein 53 L homeolog): acts upstream of or within, IMP PMID:26538025

Genes annotated directly: acts upstream of or within, IEA (6):
- ccdc39.L (coiled-coil domain 39 molecular ruler complex subunit L homeolog)
- dnah3.S (dynein axonemal heavy chain 3 S homeolog)
- cfap43.L (cilia and flagella associated protein 43 L homeolog)
- dnaaf4.L (dynein axonemal assembly factor 4 L homeolog)
- dnai1.L (dynein, axonemal, intermediate chain 1 L homeolog)
- odad3.L (outer dynein arm docking complex subunit 3 L homeolog)

Further genes annotated to more specific terms (20):
cep78.L, cfap107.L, cfap44.L, cfap46.L, cfap68.L, dnaaf11.L, dnah1.L, dnah12.L, dnali1.S, ints13.S, rsph6a.L, rsph9.L, tekt1.L, tekt1.S, tekt2.L, tekt2.S, tekt3.L, tekt3.S, tekt4.S, yif1b.L
